Gene set: prothrombin deficiency
Species: Homo sapiens
Database: Harmonizome dataset DISEASES Text-mining Gene-Disease Association Evidence Scores
Description: OMIM mapping confirmed by DO. [SN]. (Human Disease Ontology, DOID_2235)
Set type: disease
Association: gene-disease associations from automated text-mining of biomedical literature
Measurement: association by text-mining

Genes (8):
- F2 (coagulation factor II, thrombin)
- F3 (coagulation factor III, tissue factor)
- F9 (coagulation factor IX)
- F7 (coagulation factor VII)
- PROS1 (protein S)
- F8 (coagulation factor VIII)
- SERPINC1 (serpin family C member 1)
- TNFSF13B (TNF superfamily member 13b)
